autoimmune polyendocrine syndrome
Rattus norvegicus, Alliance of Genome Resources disease annotations

An autoimmune disease of endocrine system characterized by abnormal functioning of the immune system that causes auto-reactivity against endocrine organs.

Identifier: DOID:14040
Synonyms: AIRE deficiencies; AIRE deficiency; APECED; autoimmune polyendocrinopathies; autoimmune polyendocrinopathy; autoimmune polyendocrinopathy, candidiasis, ectodermal dystrophy
Parent terms: is a autoimmune disease of endocrine system
Child terms with annotated genes: autoimmune polyendocrine syndrome type 1 (3); autoimmune polyendocrine syndrome type 2 (5)
Evidence codes: IEA electronic annotation; IMP mutant phenotype

Associated genes (6):
- RT1-B (RT1 class II, locus B): implicated via orthology, IEA based on HLA-DQB1 (Hsa)
- RT1-Db2 (RT1 class II, locus Db2): implicated via orthology, IEA based on HLA-DRB1 (Hsa)
- RT1-Bb (RT1 class II, locus Bb): implicated via orthology, IEA based on HLA-DQB1 (Hsa)
- RT1-Ba (RT1 class II, locus Ba): implicated via orthology, IEA based on HLA-DQA1 (Hsa)
- RT1-Db1 (RT1 class II, locus Db1): implicated via orthology, IEA based on HLA-DRB1 (Hsa)
- Aire (autoimmune regulator): implicated, IMP PMID:29959280; IMP (Aire<em1Ang>) PMID:29959280 | implicated via orthology, IEA based on AIRE (Hsa)

Further genes annotated to more specific terms (2):
- Gh1 (growth hormone 1)
- Ghrh (growth hormone releasing hormone)
